# second spliceosomal transesterification activity

Organism: Candida albicans SC5314
Source: Gene Ontology annotations
Aspect: molecular function
Evidence codes: IBA biological aspect of ancestor; ISO sequence orthology

Catalysis of the second transesterification reaction of spliceosomal mRNA splicing. Ligation of the two exons occurs via a transesterification reaction where the free 3'-hydroxyl group of the 5' exon is the nucleophile attacking the 3' splice site. Non-expressed sequences are now detached from the exons. In cis splicing, the intron is in a lariat structure.

Genes annotated directly (2):
- CR_00500C_A: contributes to, ISO PMID:17956975
- PRP8 (U4/U6-U5 snRNP complex subunit): contributes to, IBA

Identifier: GO:0000386
Parent terms: is a catalytic activity, acting on RNA
